Gene set: Peptic Ulcer
Species: Homo sapiens
Database: Harmonizome dataset DisGeNET Gene-Disease Associations
Description: An ulcer of the gastrointestinal tract. (Human Phenotype Ontology, HP_0004398)
Link: https://www.disgenet.org/browser/0/1/0/C0030920
Set type: disease
Association: gene-disease associations curated from genetic association studies
Measurement: genetic association by data aggregation from genome-wide association and other genetic association studies

Genes (134):
A4GNT, ABCB1, ABCB6, ABCC1, ABCG2, ABO, ACE, ADA, ADAM17, AGT, AGTR1, ALB, ALKBH1, ARHGEF2, ARMH1, ASAP3, ATP12A, ATP4A, BAZ1B, BCL2, CBLIF, CD14, CDC73, CDKN1A, CDKN1B,
CDKN2B, CDKN2C, CHST2, CLIP2, CMA1, CNR1, COX5A, COX8A, CPOX, CXCL8, CYP1A1, CYP1A2, CYP2C18, CYP2C19, CYP2C8, CYP2C9, CYP2E1, CYP3A4, DDX53, EBNA1BP2, EDN1, EGFR, ELN, F2, FOXP3,
FUT4, GABPA, GAST, GGT1, GGTLC1, GGTLC3, GSR, GSTM1, GSTP1, GSTT1, GTF2I, GTF2IRD1, GZMB, HMOX1, HPGD, HRH2, IFNG, IL10, IL12B, IL17A, IL1A, IL1B, IL1RN, IL22, IL33,
IL37, IL4, IL6, IL9, IRF6, KRAS, LANCL1, LDHA, LIMK1, LOC102724197, LTA, LXN, MAPK1, MEN1, MGAM, MIF, MMP7, MT-CO1, MT-CO2, MUC5AC, NFE2L2, NOD1, NOD2, PCSK9, PGC,
PLAAT1, PLG, PPARG, PPIG, PSEN2, PSMD7, PTGS1, PTGS2, RABEPK, RFC2, RPSA, RUNX3, S100A8, SCT, SERPINA1, SERPINB2, SERPINE1, SI, SLCO1B1, SLCO2A1, SST, STING1, TBC1D9, TBL2, TFF1,
TGFB1, TLR2, TLR4, TNF, TP53, TP63, TREM1, VEGFA, WFS1
